# Coloboma of superior eyelid

Organism: Homo sapiens
Source: DisGeNET, all sources
Class: Disease or Syndrome

Score 0.1 to 0.3 (6):
TCOF1 TWIST1 ALX1 SLC25A24 FRAS1 FREM1

UMLS: C1863872
